Factor: E2F2 (E2F transcription factor 2)
Organism: Homo sapiens
Source: GTRD 20.06
Method: at least one ChIP-seq meta-cluster of the factor in the promoter, -1000 to +100 bp from the transcription start site

Bound genes (1613):
EFCAB11, SKP1, PANK3, HSP90AB1, AC008572.1, HTD2, CERK, TRUB2, SPC24, SLCO2B1, SP110, LDAF1, FBXO9, RGL2, PHF6, RRN3, RNASEK-C17orf49, MTMR9, ID1, FOXP2, SRI, DPH3, NUTM1, RPL28, GORAB-AS1,
ZNF473, SERTAD1, SYT8, KRR1, PIGBOS1, ENSG00000255517, PRR5L, XPO1, ZSCAN9, FRAT1, ZSCAN25, SRRM5, ARHGAP32, PFKM, TGFA, MANSC1, ATAD2, ENSG00000273249, IQCH, CKAP2-DT, EFNA3, CLP1, TDP1, SLC30A10, ETFBKMT,
AL121820.2, EPM2AIP1, EED, NUP85, POLD3, TTC17, CENPK, DCTN1, SMG8, SMC5, HINT3, LINC02747, STAMBP, SLC25A53, AOAH, KCTD20, TUFM, ADGRE2, MAFF, CSTF2T, FOXD1, TSPAN1, MIR4999, AC027763.2, LINC03011,
NDUFAF5, FHIT, PIN4, RNPEP, BET1L, LINC01275, MYO15B, C12orf43, ARPC4, TLCD4, MTMR11, RPS9, IFT56, ENSG00000268889, CASD1, UBE2M, ERI2, RPS7, NUBPL, ENSG00000259242, YARS2, PIKFYVE, MAP3K14, SENP8, ENSG00000260219,
H2BC15, SRSF1, ABCD3, ODAD3, TRA2B, CELSR3, PRKCSH, DLGAP1-AS6, REXO4, CUL3, AP001412.1, PIK3C3, ENSG00000255508, SMG5, ATG4C, RPL5, LINC02205, ENSG00000239523, NFATC2IP, VPS33B, RPRD1B, GDPGP1, LINC01431, SMARCAL1, METTL2A,
PLEKHJ1, ARFIP1, SATB2, CDIN1, ENSG00000224505, ENSG00000273345, MLH1, SELENOP, ESRP2, ANKRD13A, EIF2B5, USP36, VPS26C, SCP2, AC005523.1, TADA3, RPIA, ARL1, STK31, ANKHD1, RCAN1, CHMP7, SNORD48, ENSG00000271220, ENSG00000273299,
FAM114A2, NAA40, OR10J2P, SEPTIN7-DT, STXBP3, EME1, EMG1, ATF4, TMA16, BCAS3, ENSG00000258790, PSMD1, GLIPR1L2, CLIP1, C19orf53, ENSG00000268400, RPL26, RPS14, TBL1X, NR1D1, GPATCH4, NSUN6, AMN1, KIF15, MCTP2,
NR4A2, NCOA4, PLEK2, MVB12A, CENPQ, PPIC, FKBP14, MED28-DT, BAHCC1, ENSG00000234690, ZFYVE26, ZNHIT3, UBL5, ARHGAP5, ENSG00000264187, LINC02615, TJP3, SCEL, LIPE, PIAS1, LRPPRC, HRH1, PDCD4, EPHB6, CKAP5,
ENSG00000246334, NUP42, AAGAB, UQCRH, AC034102.3, WRAP53, CDC26, H2AC12, PCM1, CENPF, OTUB2, HACL1, ZNF213-AS1, ENSG00000279114, CMC2, NAGK, AC011498.1, INPPL1, POU2F3, NFATC4, ZBTB22, MCM4, TTC13, EID1, GINS3,
CXCL2, CCNG2, SLC35A3, ZNF785, PTPN23, AC010319.3, ABHD10, COX5A, ENSG00000267140, POC1B-GALNT4, PHB1, SNHG10, KIFC1, AHSA2P, CIDECP1, SKA2, AL163953.1, ILF3, PIK3C2B, CEP112, PHB2, NPAT, MYL6, QPCTL, MGRN1,
AC016773.1, RAF1, MPPE1, GBA1, PIK3R3, ATP8A1, CDK1, TPX2, ZNF564, ADAMTSL5, ENSG00000260572, TIPIN, SLC60A2, PPIL3, ISG20L2, SNORD26, ENSG00000268173, HROB, ANKRD40CL, UTP18, PET100, B9D1, TOR3A, PKP3, ZNF213,
EMC1-AS1, ENSG00000213594, SS18, ZBED8, OXSR1, SLC4A1AP, BCL6, SUPT7L, CHAC1, GON4L, PCBP2, LTBP1, ZNF576, MIR933, PBX1, ATAD2B, ENSG00000271741, RECQL, DDX11, RNU6-92P, POLR2K, UBXN8, AC007881.3, ESR2, THAP11,
BCL7B, ZFP90, ENSG00000230310, SNX1, RPL35, TNFAIP8, RAB11A, AC068389.2, CLPTM1, CLASP1, LTB4R2, RBM15-AS1, IFT52, ANKHD1-EIF4EBP3, COQ8B, TCP11L2, ENSG00000270507, STIP1, FADS2, BRAT1, ARHGAP21, ZNF592, DTL, TNRC6B, ASTE1,
CDK16, MEIS1, CEP83, TXK, PNISR, AC010976.1, DHDDS, HEPH, DUT, TPRA1, NR5A2, SKIDA1, TMEM143, NIFK-AS1, CENPN, RAB27A, EOLA2-DT, ENSG00000224897, SRCAP, AP005432.2, SMC3, BTD, SEMA3C, ENSG00000227038, UBE2B,
LGALS4, ELAC2, RHEB, ASB16-AS1, AC011481.1, ITPRIP, ELP5, ENSG00000275645, NFKBIZ, LOC105371006, FTO, H4C4, LRP4-AS1, SEMA4B, SARM1, SF3A2, FANCD2, GAS2L1, ENPP3, MIR3912, PDP2, ENSG00000224032, IQCK, AC027307.1, HNRNPD,
HSD17B4, TEX261, ENSG00000256164, ENC1, EWSR1, PITX2, ANXA1, CSNK1D, FBXO33, MED28, MRPL27, RBM14-RBM4, DYNLRB2, PCNX3, DIAPH3, CGGBP1, PGAP2, EPCAM, EMSY, ACP3, POP5, NUF2, TCF3, COX6B1, SLC3A2,
ZCCHC8, LIN54, AC025766.1, MAPK14, PPM1D, QRICH1, DHPS, PIPOX, ENSG00000100101, RPL35A, ITPRIPL2, TRBV30, RBM48, ZNF250, NR2C2, HJURP, CHCHD3, ENSG00000261459, ATF2, MMUT, STARD5, PTPMT1, GAS1RR, UBR4, MICAL3,
CPOX, HMGB2, METTL25B, TBCCD1, COQ4, ENSG00000196826, SNRPD2, ATP10B, AVL9, CSTF3-DT, TANK, HSPB6, AC131235.3, C6orf52, HMGCR, EIF1AD, OCIAD1, ATL2, CTDSP1, TOPBP1, ZNF823, KCNIP2-AS1, CCDC9, CCNI, DNAI4,
CDON, ENSG00000280987, TMC4, ENSG00000275294, SNX5, CDIPTOSP, CYB561D2, ALG14, PABIR1, RN7SL2, MCFD2, AC005342.1, ENSG00000259053, MACC1, ENSG00000269145, SF3A3, DRC9, NSL1, MTOR, PPP1R37, ANKMY2, AL355112.1, IRGQ, R3HDML-AS1, SECISBP2L,
DDX39B-AS1, OTULIN-DT, CENPU, NPRL2, H4C1, Y_RNA, GORAB, CLDN7, BZW2, EXOSC7, GSPT1, POP7, U2AF2, RPTOR, AC015795.1, NEDD4, GLI1, STAG3L5P, LDHA, NAV1, NUDT9, IDH1, AHCYL1, TMT1A, TNFRSF10A-DT,
SMARCAD1-DT, GRHL2-DT, SAE1, MCM6, DCP1B, COL7A1, CEP97, GTF2A1, SECTM1, SUB1, PUM3, C2CD3, MGME1, PHPT1, LINC02739, EXPH5, BTBD19, UBE2I, LOC100129589, SH3BGRL2, MAPK7, NIF3L1, OXNAD1, TRAJ7, ENSG00000281348,
MRM2, ZNF503, SH3BP5L, SLF1, ENSG00000254791, PRR14L, CENATAC, PTCH1, SART1, AC019254.1, SHC4, ZNF106, COX7A2L, BRIX1, RPS16, CUL2, SLX4IP, TMEM138, PRR5, SPATS2L, NFIC, AP003419.3, SPINK4, MSH2, YWHAG,
CSNK2A1, KLHL27, PRKCI, PHLDA1, FASTKD5, ING3, THG1L, UNC13D, GOLT1B, FXR2, HOXA9, ENSG00000260498, AREL1, CDC37, CCDC28A-AS1, MTR, MMAB, SLC39A9, SH3BGRL3, PPP3CB-AS1, LRRC41, TMEM87A, FRMD4B, DYNLT4, PSIP1,
TBX3, ENSG00000257921, TARS1, TRIM35, ANK3, CYRIB, AL109811.4, PCSK9, ENSG00000224467, GARS1, RNF44, VASP, PARK7, ATF7, PDE8A, C9orf43, NEIL1, HSD17B12, WASF2, RFWD3, EEF1AKMT3, TSG101, UNC5B-AS1, LINC00112, ZNF180,
ENSG00000235944, MIA2, TATDN3, Z98752.4, PIK3R2, IFT46, GFM1, POU2AF1, C1orf174, AADACP1, ENSG00000258568, TBC1D32, VTRNA1-2, DENND5B-AS1, SUGP1, WDR5, MMADHC, XPNPEP1, TNFRSF10A, ENSG00000159239, METTL1, SNRNP200, MAP3K11, CCDC28B, MIX23,
CDC7, MIR8059, MRPL51, UROS, GPNMB, MAU2, RALBP1, ENSG00000198948, SUPT5H, RNASEK, CDK13, AP3B1, CASP7, ENSG00000120341, RPL21, PMS2P3, DBT, ADAM11, ILF3-DT, ALKBH2, ENSG00000215067, SNRPA, MFAP3, ENSG00000259354, NUCKS1,
MSL1, GCDH, TNPO2, PPFIBP2, FERMT1, ZMYM6, ELP3, MIR3124, RNF39, AL161937.1, ZFYVE27, TUT1, METTL15, ENSG00000258704, LRCH4, LAMA3, ALAS1, MPIG6B, ENSG00000279029, MVK, RPS15A, NUFIP2, COMMD4, BRI3BP, ENSG00000250299,
TMEM94, GNAL, RFC4, THAP9-AS1, AHRR, TMUB2, AURKB, PLEKHA6, ENSG00000267059, ENSG00000227036, SMARCAD1, AL451042.1, MNMIP1, TMEM167B, LFNG, AL161756.1, TSLP, CEP120, RN7SL346P, MCM5, METTL2B, KLHL7, CEP44, SLBP, SUN1,
SREBF2, UBL7, SLC30A5, TMEM219, ADAM9, CDH17, TDG, FAN1, PPIG, C1orf21, SNX8, PCLAF, SEPTIN7, BECN1, GIRGL, ARHGEF1, INTS14, CLCF1, RRM1, HSD17B11, ENAH, TEDC1, RND1, AC010271.2, HOMER1,
SERINC1, CCNJL, EVPL, USP48, CDKL3, OSBPL10, UQCC6, PHF12, ATP5ME, NCAPG2, ST7L, AP005137.2, SESN1, PPP4R3B-DT, ZNF320, PRKAR1A, MTO1, IGF2BP3, CPNE8, RFESD, ITGB3BP, ZNF644, MED18, TLE4, ERGIC2,
ZNF774, PRR15, IDI1, LIMA1, NCDN, MBTD1, COPS4, CDK7, KPNB1, BZW1, DYNC2I1, SLC25A3, ACSS2, PKP2, CEP128, ENSG00000263809, DOHH, ENSG00000272752, GSTA4, AP4M1, SLC24A1, PISD, MYRFL, MZT1, AP4S1,
EIF3B, SMC2, LRRC14, ZNF687, LSM5, GALE, PKNOX1, TOP6BL, ITGB5, KIF3A, LARP4, ENSG00000064489, BAZ1B, CLSTN1, LYRM1, LINC02026, NCOA2, MICOS10, ESF1, GALM, RNF186-AS1, LOC105370921, SPRYD4, ENSG00000256407, MTMR4,
AL162171.1, AC142472.1, USF3, MIA2-AS1, POLR2M, SPAG16, ENSG00000223745, AOC1, PRRG2, VPS33B-DT, ATG101, ENSG00000260519, ENSG00000272921, ENSG00000196096, PRPF4, OGA, AKAP11, NDUFS3, TRAF3IP2, SPATA41, CCDC159, MFAP1, ENSG00000257839, STARD10, TTF2,
ZNF747, LINC02756, NOSIP, PRCC, PEF1, ENSG00000260156, FADS1, UTS2B, AC021242.3, CACTIN, CASP8AP2, AC078929.1, PLA2G6, TSNAX-DT, ACAT2, TMX1, SSBP1, VPS72, POC1A, SEC22C, KIF20A, FBXO5, MANF, C6orf141, AC092142.2,
PPCDC, RPGRIP1L, H2AZ2-DT, PJA2, OAS1, ENSG00000251015, RPL26L1-AS1, SLC60A2-DT, CNTRL, BRD8, MROCKI, ATAD3A, NUS1, ENSG00000115239, WASL-DT, AC105137.2, BIN1, DYNC2I2, C12orf76, BORA, GPRASP3, MMS22L, TMPOP2, HEXIM1, NDRG1,
NFKBIB, RN7SK, ALCAM, TMEM41B, SENP1, SLC35B1, MIA3, NACA4P, MRPL11, PCLO, SPRED2, ZNF271P, GANC, RRAS, ZNF701, ENSG00000257155, CIMIP5, LEMD3, PIGB, TMEM97, ATP5PF, ZNF747-DT, MAP3K3, PROSER3, PTK2B,
AC068831.6, RIMKLB, RGS20, AL627171.1, LPCAT4, ENSG00000179362, RPL19, RIN1, CREBZF, MED17, ENSG00000279699, DCLRE1C, ENSG00000272677, PPP2R3C, FBXL5, AL034428.1, VPS4B, IDH3A, TIGD4, KIAA0319L, DDIAS, ARPC5, PPP3CB, FEZ2, GTPBP1,
SLMAP, ARL6IP1, CKAP2, CDK12, NRP1, PEX1, LRRC1, AP1M1, CDIPT, ENSG00000259316, SLC7A7, DPAGT1, RGL1, MSL2, FZD1, ZNF584, EXOSC2, BMF, CEP295, EHD1, RPS26, DCAF17, RNFT2, AL137856.1, DNAAF3,
C2CD2L, ZNF799, HACD2, LOC124900430, ATG2A, MTMR9LP, SPIN1, XAB2, H2AX, NEMP1, ERP29, GTF3C2-AS2, TRMT6, MAP3K6, SLC28A2-AS1, VRK3, LINC03040, TTC21B, COQ6, JADE2, DCUN1D4, PSMC3, POLR1B, SCRN3, RFXANK,
HMGB1, VTRNA1-1, UQCC1, NDC1, TM4SF5, AC127002.2, EPDR1, GLRX5, KLHDC3, HYAL2, ARHGEF38, ENSG00000248884, ADAMTS7P4, CARNMT1, ZNHIT2, E2F2, SAC3D1, MED23, GTF2A2, VPS13C, SPCS3, RSBN1, CNOT9, NR6A1, PTBP1,
ARHGAP11B-DT, TENT2, SELENOW, MYO9A, KPNB1-DT, CRKL, RPS25, SNORA13, LOC100288637, NKTR, SLC39A13, TMPO, ELP6, MIR194-1, RBSN, WBP2, ATOSB, POU2F1, RAB10, DDX42, ENSG00000260233, APOLD1, RIC8B, FAM227A, SUCLG1,
WHAMM, RPL7L1P8, AP000431.2, FBXL12, ENSG00000279673, ASAH2B, AKR1B10, RAD1, THAP6, TSNAX, LOC124904795, KIF18A, MRPL17, MIGA2, MPHOSPH6, CDC6, SPRY4, ROCK2, KHSRP, TEX2, UBL7-DT, NAP1L4, KNTC1, TMEM245, SNRPB2,
RFX1, PCBP1-AS1, NUMA1, PARS2, CWC27, ITSN1, FIZ1, CLN3, PSMC3IP, INTS4, EFHC1, ENSG00000234494, RPS6KA1, ENSG00000260735, PTGES3, DDX41, NPM1, ENSG00000249572, ENSG00000258658, PREPL, MPZL3, HMBS, RBBP5, CDKN2C, AC011815.1,
ADGRL1-AS1, PAK4, SYNGR4, SOCS5, LINC01342, ENSG00000262633, G3BP2, POLE3, TOP2A, OASL, SNORD84, PIWIL1, OXA1L, TOMM20L, NWD1, BANF1, HOXA-AS3, RAD54L, HDGF, LARS1, CDC23, LONP1, PPOX, ACTMAP, ENSG00000256514,
MLEC, TSPAN13, KDSR, HEG1, SNHG1, BUB1B, FTX, HIST1H3B, CENPP, ENSG00000214826, ASXL1, HADHB, GNB2, MKNK1, LRRC23, ENSG00000237945, ENSG00000228782, MCM7, AP2S1, ENSG00000228437, CENPE, RDH13, GTPBP3, COL4A2, TMEM79,
ZNRD2, PHF23, ENSG00000223473, ENSG00000268858, PHF14, METTL8, WEE2-AS1, ZBED11, TMEM260, ENSG00000269646, XRCC5, SNHG32, CLSPN, EMSY-DT, ENSG00000277922, ATM, KDM4B, RPL22, EIF3H, PTPRZ1, CDK5RAP2, SYNCRIP, FBXO24, GRIPAP1, AC093620.1,
ACTN1, NOA1, HDGFL2, CSTF3, SPAG9, SIL1, COL17A1, ZSCAN30, PSME2P3, SLC2A8, ARPC4-TTLL3, SEC31A, INO80C, CSPP1, ENSG00000261832, DCP2, AL080276.2, AC126696.1, COX15, KIAA1143, SNIP1, PIBF1, LBR, MIR2113HG, USP37,
RAD52, TM2D2, ENSG00000120709, PRCP, MTMR14, TMEM14C, C3orf38, HADHA, CD2BP2, B3GALNT2, RN7SKP134, SNORD101, TMPRSS4, TTC1, PIGL, KIFBP, YJU2, PXMP2, PAK1IP1, GINS1, CIC, DNAJC25, RPS29, ATXN2, PPP6R1,
EBP, CYP2S1, DUS4L, MCM8, ANAPC13, CHD9NB, ANKHD1-DT, MRTFA, UBAP2L, NXN, STAM2, ZNF524, GPRC5C, DPH1, PRR11, IP6K2, PLEC, MYO1A, FARS2-AS2, WDR36, LYRM2, CPEB4, PRKRIP1, C2CD5, TMPO-AS1,
MRPL37, ENSG00000272205, RC3H2, COPS5, FBXO8, TMC1, PIWIL2, FAM47E, AC084809.1, NDUFA2, THAP9, CREB3L2-AS1, GCHFR, COX16, IK, HMGN1, INPP5J, LTAP1, KIF11, BTAF1, BCCIP, NUP98, ATF7-NPFF, AC008686.1, DDX39B,
H2AC15, RSRC2, AP005329.3, LINC01635, PXN-AS1, USF1, ERH, ENSG00000270269, ENSG00000244167, CIAO2A, RBM47, XRCC6, RBBP4, RPL10P15, TM4SF4, GEMIN2, NIBAN2, SEC61B, PURB, MYL12A, AC010333.3, POLG, RPLP0, TPM3, SPRING1,
AHCYL2, RIF1, PLEKHA8, ENSG00000250522, PRPF40B, DSG3, FBXW7, TARDBP, CAP2, RPS12, ENSG00000213904, PPP2R1B, ENSG00000245750, NUDT1, AC093249.2, SLC25A23, CDK5RAP3, STRN3, DNM1L, FLCN, BORCS8, WDR54, RNF128, BORCS5, SIDT2,
UBOX5, GLO1, MEF2D, ALG2, KIAA1586, VPS26B, ZNF384, GTF3C2, OXA1L-DT, ERAP1, FGD5-AS1, DENND4A, PHF5A, ENSG00000259867, SH2B1, TMEM126B, CEP57L1, VPS50, NOL12, WSB2, NAB2, SLC9A1, NCLN, FAM174B, ENSG00000271361,
LOC127814295, KRT8, ZNF79, ENSG00000277511, RGS5, SLC41A2, FGFR4, TPI1P2, POLR2B, CCNA2, UQCR11, CENPA, HEXIM2, DPP3, PPME1, AC008897.2, HACD1, CAPS2, DHX30, PRKDC, LINC00339, MYO19, RBM15, DCUN1D3, DYRK4,
VTA1, PRORP, SRP54, ENSG00000244619, CSNK1G3, YAE1, TMEM209, PPP4R3B, ANP32E, GTF2H4, MYL5, PSME3, RNU2-17P, OIP5-AS1, ENSG00000258881, SLC22A5, RBM14, CATSPERD, RDM1P5, CENPT, LINC00479, VPS8, TLDC2, B4GAT1, GGA1,
MCOLN1, UPF2, RCHY1, CYB5B, MGST3, BBLN, CUTC, PRSS16, VARS2, ENSG00000239969, TBC1D15, LSR, SLC36A1, ACO2, WDR55, NCAPD2, SIRT2, CCDC47, C19orf48P, ATR, HSPA13, JUP, AC087388.1, UBE2N, ENSG00000139323,
ENSG00000225760, RIOK3, NAGA, EIF2S2, EDEM3, LRR1, ANGEL2, FLAD1, ZSCAN2, DMRT2, ZNF503-AS2, TMEM144, COMMD6, TSLIG1, ENSG00000280426, ZNF484, TTC23, ENSG00000261886, LDAH, EHD2, RHBDD3, AC245052.1, CD101-AS1, DIS3, TM2D1,
MYL6B, CDKN2D, SOD2, PKIB, C4BPB, ACCS, ARV1, ZNF133, ENSG00000255823, CDCA7L, HDAC5, BCL3, NVL, FAF1, GMEB1, RPP14, PDK2, NOLC1, KIAA0825, CYB5R5, UQCC2, TIMM8A, RWDD1, CFLAR, PPP1R11,
CEP63, CCNB1, CYB561A3, TAF6L, RPL26L1, TMBIM6, TSNAX-DISC1, TPD52L2, NOL8, RAB11B, ENSG00000282996, AGAP2-AS1, AMN1-AS1, GHDC, PNPO, MKKS, CFAP20, TRIP4, TCEA1, ARRDC4, POLG-DT, WDR37, TRAPPC9, FEM1A, EFCAB7,
BOLA1, CACNA2D4, MEA1, ILK, ANXA2, ENSG00000272104, POT1, PPWD1, RNU6ATAC, ANKRD17, ENSG00000270136, SFXN5, FRS2, FDXR, RPS6, GABPA, CLDN12, ENSG00000235790, DMXL2, RIOK2, EMC3, COMT, ENSG00000260342, PPP2R5B, AKT2,
REEP6, MATR3, SNORD27, IMP3, INTS7, STXBP1, PEX16, ETV6, STK35, ALDH4A1, DHX34, H2AZ2, KBTBD4, RNU6-728P, CCDC28A, SREK1IP1, ABCC5, NAXE, EPG5, ZFAND6, PABPN1, SPTLC3, EMG1-1, TMSB4X, TICRR,
LMAN2, B4GAT1-DT, FLJ33534, AIFM1, DDX11-AS1, SNORD25, CRYZL1, ALKBH7, TNPO3, HMGXB3, RYR3, LTN1, TLCD4-RWDD3, HRCT1, AATF, FCSK, DDX39A, DNAJC25-GNG10, DLST, TNFRSF10B, PPID, KAZALD1, ENSG00000180385, PPM1L, AP3S2,
DNAJB11, INTS2, FAM156A, MDC1, SGTB, NCAPD3, KCNG3, LINC02363, TBL1XR1, FCF1, EOLA2, POLR2H, MCM10, ENSG00000268744, YAP1, TMEM165, GOSR2, DLG2, HIBCH, SPC25, TLE1, DNM2, BTBD10, AFF1, GRHL2,
MLLT3, LOH12CR2, NOP10, ARL14, GFM2, NSA2, ENSG00000278952, POLR3A, MAT2B, PRR7, PIGW, DDX3X, CBY1, TMEM248, ASF1B, RBBP6, PTPN21, FKBPL, RPAP1, ENSG00000260927, SMIM31, PLBD1, DESI1, PCSK4, TRAPPC4,
ENSG00000261427, SCAMP1, CD320, LOC124903956, ENSG00000184220, MIR638, LHX1, CTDNEP1, ACAA1, RIC8A, ELK4, TTI1, INCENP
